Set: LINC00868
Species: Homo sapiens
Database: Enrichr library lncHUB lncRNA Co-Expression
Set type: genes whose expression correlates most with the named gene across public RNA-seq samples
Resource: https://amp.pharm.mssm.edu/lnchub/

Genes (100):
ABHD12B, ADAMTS19, ADAMTSL2, ADGRG2, AMBN, APCDD1, ARHGAP8, ASCL5, ASPSCR1, AXIN2, BAMBI, BMP4, BSX, C15orf62, C22orf31, C6orf15, CACNA1S, CRYBB1, CST1, DACT2, DDAH2, DKK1, DKK4, DLX3, DLX5,
DLX6, DSG4, EMX2, ENTREP2, ERICH2, ERVMER34-1, FBXW4, FGF20, FGF3, FGF4, FGF8, FGF9, FRMPD1, FZD10, GAD1, GPR83, HTR3D, HUNK, IDUA, IGFBPL1, IGSF8, IL17C, IQCH, KIZ, KREMEN1,
KRT28, KRT31, KRT39, KRTAP11-1, LARGE2, LIMS3, LIMS4, LY6G6C, LY6G6E, LY6G6F, MACROH2A2, MOXD1, MSX1, MSX2, MT4, MYH7B, MZF1, NKD1, NOTUM, NOX3, OBP2B, OR4C12, P2RY11, PCP2, PLA2G4A,
PPIAL4H, PRR5-ARHGAP8, PRR9, RANGRF, RASL11B, RBP1, S100A3, SAXO5, SLC1A5, SLC25A35, SP5, SP9, SYCE1L, TGM6, TMEM89, TNFRSF19, TRAF3IP2, TRAPPC12, UBE2D2, UBQLNL, VSIG8, WFS1, WNT6, ZNF692, ZNRF3
